Relations of Homo sapiens CBARP in curated interaction databases, through Pathway Commons

CBARP interacts with ABHD16A (IntAct/BioGRID) [PMID 32296183]; ARL14 (BioGRID) [PMID 35844135]; ATP13A1 (IntAct/BioGRID) [PMID 32296183]; BIN1 (BioGRID) [PMID 33961781]; C11orf52 (BioGRID) [PMID 34079125]; CACNB1 (IntAct/BioGRID) [PMID 28514442, 33961781]; CACNB3 (IntAct/BioGRID) [PMID 28514442, 33961781]; CALHM6 (IntAct/BioGRID) [PMID 32296183]; CAV1 (BioGRID) [PMID 34079125]; CD151 (BioGRID) [PMID 33961781]; CDC42 (BioGRID) [PMID 31871319]; CEP55 (BioGRID) [PMID 33961781]; DIRAS3 (BioGRID) [PMID 34079125]; DNAJC5 (BioGRID) [PMID 33957083]; FADS3 (IntAct/BioGRID) [PMID 28514442, 33961781]; FBXW11 (BioGRID) [PMID 25332235]; FLOT1 (BioGRID) [PMID 34079125]; GJA1 (BioGRID) [PMID 34079125]; GJD3 (BioGRID) [PMID 34079125]; HRAS (BioGRID) [PMID 30639242]; KCNJ2 (IntAct) [PMID 32541000]; KCNK3 (IntAct) [PMID 36012204]; KRAS (BioGRID) [PMID 30639242, 34079125]; LYN (BioGRID) [PMID 34079125]; MFSD5 (IntAct/BioGRID) [PMID 32296183].
CBARP interacts with MS4A13 (IntAct/BioGRID) [PMID 32296183]; NCK2 (IntAct/BioGRID) [PMID 32296183]; NRAS (BioGRID) [PMID 30639242]; NTRK2 (IntAct/BioGRID) [PMID 35384245]; OCLN (BioGRID) [PMID 34079125]; PHLPP1 (BioGRID) [PMID 33397691]; PKM (IntAct) [PMID 24606918]; PORCN (IntAct/BioGRID) [PMID 32296183]; PPP1CA (BioGRID) [PMID 33961781]; PPP1CC (IntAct/BioGRID) [PMID 28514442, 33961781]; RAB35 (BioGRID) [PMID 34079125]; RAB9A (BioGRID) [PMID 34079125]; RAC1 (BioGRID) [PMID 31871319]; RAC2 (BioGRID) [PMID 31871319]; RAC3 (BioGRID) [PMID 31871319]; RHOA (BioGRID) [PMID 31871319]; RHOB (BioGRID) [PMID 31871319, 34079125]; RHOC (BioGRID) [PMID 31871319]; RHOD (BioGRID) [PMID 31871319]; RHOF (BioGRID) [PMID 31871319]; RHOG (BioGRID) [PMID 31871319]; RHOH (BioGRID) [PMID 31871319]; RHOJ (BioGRID) [PMID 31871319]; RHOQ (BioGRID) [PMID 31871319]; RHOU (BioGRID) [PMID 31871319].
CBARP interacts with RHOV (BioGRID) [PMID 31871319]; RND1 (BioGRID) [PMID 31871319]; RND2 (BioGRID) [PMID 31871319]; RND3 (BioGRID) [PMID 31871319]; SCCPDH (BioGRID) [PMID 33961781]; SFN (IntAct/BioGRID) [PMID 36931259]; SHOC2 (BioGRID) [PMID 33961781]; SLC35F6 (IntAct/BioGRID) [PMID 32296183]; SLC39A9 (IntAct/BioGRID) [PMID 32296183]; STARD3 (IntAct/BioGRID) [PMID 28514442, 33961781]; STX4 (BioGRID) [PMID 34079125]; STX6 (BioGRID) [PMID 34079125]; STX7 (BioGRID) [PMID 34079125]; STYK1 (IntAct/BioGRID) [PMID 35384245]; TMC6 (IntAct/BioGRID) [PMID 28514442, 33961781]; TMEM17 (IntAct/BioGRID) [PMID 26638075]; TPTE (IntAct/BioGRID) [PMID 27880917]; TRAF3IP3 (IntAct/BioGRID) [PMID 32296183]; UBASH3B (BioGRID) [PMID 33961781]; YWHAB (IntAct/BioGRID) [PMID 28514442, 33961781, 36931259]; YWHAE (IntAct/BioGRID) [PMID 33961781, 36931259]; YWHAG (IntAct/BioGRID) [PMID 28514442, 33961781, 36931259]; YWHAH (IntAct/BioGRID) [PMID 28514442, 33961781, 36931259]; YWHAQ (IntAct/BioGRID) [PMID 28514442, 33961781, 36931259]; YWHAZ (IntAct/BioGRID) [PMID 28514442, 33961781, 36931259].
CBARP interacts with ZFPL1 (BioGRID) [PMID 34079125].